Organism: Caenorhabditis elegans
Source: Gene Ontology annotations
Aspect: biological process
Evidence codes: IBA biological aspect of ancestor; IMP mutant phenotype

Genes annotated directly (7):
- hlh-16 (BHLH domain-containing protein): involved in, IMP PMID:21737278
- madd-2 (E3 ubiquitin-protein ligase TRIM9): involved in, IMP PMID:20627077
- sax-1 (Serine/threonine-protein kinase sax-1): involved in, IMP PMID:10982409
- sax-2 (MOR2-PAG1_N domain-containing protein;Protein furry C-terminal domain-containing protein): involved in, IMP PMID:10409513; IBA
- unc-40 (Netrin receptor unc-40): involved in, IMP PMID:20627077
- unc-53 (Adapter protein unc-53;Calponin-homology (CH) domain-containing protein): involved in, IMP PMID:18726912
- unc-6 (Netrin unc-6): involved in, IMP PMID:20627077

Genes annotated directly: involved in, IBA (6):
clr-1, manf-1, nab-1, nmgp-1, ptrg-1, pxf-1

Further genes annotated to more specific terms (161):
catp-8, gex-2, Y47G6A.5, rig-6, cdh-8, lim-7, Y105C5A.24, unc-129, spas-1, rin-1, pink-1, fax-1, hlh-17, smp-1, mig-10, enu-3.2, ced-10, fmi-1, madd-4, unc-5, Y71G12B.31, axl-1, unc-130, lrk-1, lam-2,
bug-1, cam-1, fkh-2, rhgf-1, smp-2, C34F6.10, mig-2, dgn-2, enu-3.6, unc-44, T28F4.3, col-99, zig-1, svh-1, rig-3, tax-2, wrk-1, svh-2, dgn-1, vab-8, mup-2, rack-1, mkk-4, mnr-1, unc-42,
apl-1, maph-1.1, pxn-2, unc-3, rac-2, lim-6, tax-4, dlk-1, Y39A3A.4, kpc-1, epi-1, lin-11, mau-2, dex-1, plx-2, ten-1, ZK616.65, efn-2, dyf-7, efn-4, seu-1, dma-1, mel-11, sax-3, pak-1,
ddr-1, F20H11.4, unc-30, cebp-1, M04G7.2, pry-1, clec-38, cdh-12, mig-15, cmk-1, enu-3.3, unc-33, cnd-1, ast-1, efn-3, crml-1, zfr-1, sop-2, cwn-2, cdka-1, alfa-1, lin-32, gex-3, cdh-5, unc-39,
vab-1, zag-1, ptp-3, Y48G9A.9, lin-23, enu-3.5, zig-3, ddr-2, dmd-3, ina-1, fkh-9, ttx-3, unc-115, C49H3.3, maph-1.3, maph-1.2, max-2, klc-2, ncam-1, wve-1, cdh-1, mlk-1, sor-3, Y71H2AM.12, unc-70,
hmr-1, rpm-1, F54F2.7, src-1, zig-11, T07F12.4, hlh-31, R06F6.8, lam-1, grdn-1, ceh-17, tmem-107, kal-1, sad-1, syg-2, unc-76, slt-1, lin-18, ngn-1, pmk-3, egl-46, cdk-5, dep-1, sut-6, enu-3.1,
cle-1, syg-1, hlh-32, cdh-4, unc-51, mab-20, C33F10.8, spon-1, fln-1, nphp-4, nid-1

GO term: neuron projection development
The process whose specific outcome is the progression of a neuron projection over time, from its formation to the mature structure. A neuron projection is any process extending from a neural cell, such as axons or dendrites (collectively called neurites).
Identifier: GO:0031175
Parent terms: is a plasma membrane bounded cell projection organization; part of neuron development
Child terms with annotated genes: retrograde extension (3); dendrite development (18); neuron projection regeneration (11); neuron projection morphogenesis (139); axon development (147); neuron projection guidance (103); neuron projection fasciculation (10)
